PCAT6
Homo sapiens, miEAA, NPInter mature

microRNAs (4):
hsa-miR-1306-3p hsa-miR-296-3p hsa-miR-326 hsa-miR-330-3p
